Organism: Homo sapiens
Source: DSigDB
Evidence: PubChem bioassay activity

Targets (11):
- CXCL8 (C-X-C motif chemokine ligand 8): Potency 0.4216 uM
- CYP19A1 (cytochrome P450 family 19 subfamily A member 1): Potency 15.2617 uM
- ESR1 (estrogen receptor 1): Ratio Potency (uM) 12.2276 uM; Potency 44.6684 uM; Potency 48.7027 uM
- PPARG (peroxisome proliferator activated receptor gamma)
- PPARD (peroxisome proliferator activated receptor delta): Potency 48.7027 uM
- AR (androgen receptor): Potency 12.2336 uM; Potency 60.7578 uM
- MAPT (microtubule associated protein tau)
- NFE2L2 (NFE2 like bZIP transcription factor 2): Potency 29.8493 uM
- ALDH1A1 (aldehyde dehydrogenase 1 family member A1): Potency 22.3872 uM
- NR1I2 (nuclear receptor subfamily 1 group I member 2): Potency 7.0795 uM
- NR1H4 (nuclear receptor subfamily 1 group H member 4): Potency 61.3131 uM

Compound: retinal
